Relations of Homo sapiens PRC1 in curated interaction databases, through Pathway Commons (part 2 of 2)

PRC1 interacts with MYO1F (BioGRID) [PMID 31586073]; NACA (BioGRID) [PMID 31586073]; NANOG (BioGRID) [PMID 26687479]; NANOS3 (BioGRID) [PMID 31586073]; NAP1L1 (BioGRID) [PMID 31586073]; NAP1L4 (BioGRID) [PMID 31586073]; NAT10 (BioGRID) [PMID 31586073]; NCAPG (BioGRID) [PMID 31586073]; NCBP1 (BioGRID) [PMID 31586073]; NCL (BioGRID) [PMID 31586073]; NCOA5 (BioGRID) [PMID 31586073]; NDEL1 (BioGRID) [PMID 30217970]; NDUFA10 (BioGRID) [PMID 31586073]; NDUFA13 (BioGRID) [PMID 31586073]; NDUFA6 (BioGRID) [PMID 31586073]; NDUFA9 (BioGRID) [PMID 31586073]; NDUFB8 (BioGRID) [PMID 31586073]; NDUFS1 (BioGRID) [PMID 31586073]; NDUFS3 (BioGRID) [PMID 31586073]; NEFL (BioGRID) [PMID 31586073]; NELFA (BioGRID) [PMID 31586073]; NES (BioGRID) [PMID 31586073]; NF1 (BioGRID) [PMID 31586073]; NFX1 (BioGRID) [PMID 31059266]; NIFK (BioGRID) [PMID 31586073].
PRC1 interacts with NIP7 (BioGRID) [PMID 31586073]; NKAPL (BioGRID) [PMID 31586073]; NOC2L (BioGRID) [PMID 31586073]; NOC3L (BioGRID) [PMID 31586073]; NOC4L (BioGRID) [PMID 31586073]; NOL10 (BioGRID) [PMID 31586073]; NOL11 (BioGRID) [PMID 31586073]; NOL6 (BioGRID) [PMID 31586073]; NOLC1 (BioGRID) [PMID 31586073]; NONO (BioGRID) [PMID 31586073]; NOP10 (BioGRID) [PMID 31586073]; NOP16 (BioGRID) [PMID 31586073]; NOP2 (BioGRID) [PMID 31586073]; NOP56 (BioGRID) [PMID 31586073]; NOP58 (BioGRID) [PMID 31586073]; NOTCH2 (BioGRID) [PMID 31586073]; NPM1 (BioGRID) [PMID 31586073]; NRIP1 (BioGRID) [PMID 31586073]; NRP2 (BioGRID) [PMID 31586073]; NSA2 (BioGRID) [PMID 31586073]; NSUN2 (BioGRID) [PMID 31586073]; NTN3 (BioGRID) [PMID 31586073]; NUDT16 (BioGRID) [PMID 34133714]; NUMA1 (BioGRID) [PMID 31586073]; NUP107 (BioGRID) [PMID 31586073].
PRC1 interacts with NUP133 (BioGRID) [PMID 31586073]; NUP153 (BioGRID) [PMID 31586073]; NUP160 (BioGRID) [PMID 31586073]; NUP188 (BioGRID) [PMID 31586073]; NUP205 (BioGRID) [PMID 31586073]; NUP210 (BioGRID) [PMID 31586073]; NUP35 (BioGRID) [PMID 31586073]; NUP37 (BioGRID) [PMID 31586073]; NUP43 (BioGRID) [PMID 31586073]; NUP85 (BioGRID) [PMID 31586073]; NUP98 (BioGRID) [PMID 31586073]; NUPR1 (BioGRID) [PMID 32780723]; NVL (BioGRID) [PMID 31586073]; NXF1 (BioGRID) [PMID 31586073]; OGT (BioGRID) [PMID 32994395]; OLFML2B (BioGRID) [PMID 31586073]; ORC2 (BioGRID) [PMID 31586073]; OTOA (BioGRID) [PMID 31586073]; P4HA1 (BioGRID) [PMID 31586073]; P4HB (BioGRID) [PMID 31586073]; PA2G4 (BioGRID) [PMID 31586073]; PABPC1 (BioGRID) [PMID 31586073]; PABPC1L (BioGRID) [PMID 31586073]; PABPC1L2A (BioGRID) [PMID 31586073]; PABPC1L2B (BioGRID) [PMID 31586073].
PRC1 interacts with PABPC3 (BioGRID) [PMID 31586073]; PABPC4 (BioGRID) [PMID 31586073]; PABPN1 (BioGRID) [PMID 31586073]; PAN3 (BioGRID) [PMID 31586073]; PATJ (BioGRID) [PMID 31586073]; PBK (BioGRID) [PMID 17512944]; PBRM1 (BioGRID) [PMID 31586073]; PCBP1 (BioGRID) [PMID 31586073]; PCBP2 (BioGRID) [PMID 31586073]; PCBP3 (BioGRID) [PMID 31586073]; PCM1 (BioGRID) [PMID 30217970, 34133714]; PCMT1 (BioGRID) [PMID 31586073]; PDCD11 (BioGRID) [PMID 31586073]; PDHA1 (BioGRID) [PMID 31586073]; PDHB (BioGRID) [PMID 31586073]; PDIA3 (BioGRID) [PMID 31586073]; PDS5A (BioGRID) [PMID 31586073]; PDS5B (BioGRID) [PMID 31586073]; PDZD2 (BioGRID) [PMID 31586073]; PES1 (BioGRID) [PMID 31586073]; PFKL (BioGRID) [PMID 31586073]; PFKM (BioGRID) [PMID 31586073]; PGAM5 (BioGRID) [PMID 31586073]; PHB1 (BioGRID) [PMID 31586073]; PHB2 (BioGRID) [PMID 31586073].
PRC1 interacts with PHF14 (BioGRID) [PMID 31586073]; PHIP (BioGRID) [PMID 31586073]; PHKA1 (BioGRID) [PMID 31586073]; PHKA2 (BioGRID) [PMID 31586073]; PID1 (BioGRID) [PMID 31586073]; PIWIL2 (BioGRID) [PMID 31586073]; PKIA (IntAct/BioGRID) [PMID 32296183]; PKP2 (BioGRID) [PMID 31586073]; PLCXD1 (BioGRID) [PMID 31586073]; PLEC (BioGRID) [PMID 31586073]; PLK1 (IntAct/DIP/BioGRID/HPRD) [PMID 17351640, 19468300, 31586073]; PLSCR3 (BioGRID) [PMID 31586073]; PNN (BioGRID) [PMID 31586073]; PNPLA8 (BioGRID) [PMID 31586073]; POLDIP3 (BioGRID) [PMID 31586073]; POLR1C (BioGRID) [PMID 31586073]; POLR2A (BioGRID) [PMID 31586073]; POLR2D (BioGRID) [PMID 31586073]; POP1 (BioGRID) [PMID 31586073]; POR (BioGRID) [PMID 31586073]; POTEJ (BioGRID) [PMID 31586073]; POTEKP (BioGRID) [PMID 31586073]; PPAN (BioGRID) [PMID 31586073]; PPFIA4 (BioGRID) [PMID 31586073]; PPIA (BioGRID) [PMID 31586073].
PRC1 interacts with PPIB (BioGRID) [PMID 31586073]; PPIE (BioGRID) [PMID 34133714]; PPIL1 (BioGRID) [PMID 31586073]; PPP1CA (BioGRID) [PMID 31586073]; PPP1CB (BioGRID) [PMID 31586073]; PPP1CC (BioGRID) [PMID 31586073]; PPP1R12A (BioGRID) [PMID 31586073]; PPP1R12C (BioGRID) [PMID 31586073]; PPP1R13L (BioGRID) [PMID 33961781]; PPP1R15A (IntAct) [PMID 29109149]; PPP1R9A (BioGRID) [PMID 31586073]; PPP2R1A (BioGRID) [PMID 31586073]; PPP2R1B (BioGRID) [PMID 31586073]; PRAME (BioGRID) [PMID 31586073]; PRDX1 (BioGRID) [PMID 31586073]; PRDX2 (BioGRID) [PMID 31586073]; PRDX4 (BioGRID) [PMID 31586073]; PRKDC (BioGRID) [PMID 31586073]; PRKN (BioGRID) [PMID 35509820]; PRP4K (BioGRID) [PMID 31586073]; PRPF19 (BioGRID) [PMID 31586073]; PRPF31 (BioGRID) [PMID 31586073]; PRPF38A (BioGRID) [PMID 31586073]; PRPF38B (BioGRID) [PMID 31586073]; PRPF40A (BioGRID) [PMID 31586073].
PRC1 interacts with PRPF6 (BioGRID) [PMID 31586073]; PRPF8 (BioGRID) [PMID 31586073]; PRPH (BioGRID) [PMID 31586073]; PRRC1 (BioGRID) [PMID 31586073]; PSIP1 (BioGRID) [PMID 31586073]; PSMC6 (BioGRID) [PMID 31586073]; PSMD1 (BioGRID) [PMID 31586073]; PSMD13 (BioGRID) [PMID 31586073]; PSMD2 (BioGRID) [PMID 31586073]; PSMD3 (BioGRID) [PMID 31586073]; PSMD7 (BioGRID) [PMID 31586073]; PTBP1 (BioGRID) [PMID 31586073]; PTBP3 (IntAct/BioGRID) [PMID 22575643, 31586073]; PTRH2 (BioGRID) [PMID 31586073]; PUF60 (BioGRID) [PMID 31586073]; PUM3 (BioGRID) [PMID 31586073]; PWP2 (BioGRID) [PMID 31586073]; QARS1 (BioGRID) [PMID 31586073]; QPCTL (BioGRID) [PMID 31586073]; RAB1A (BioGRID) [PMID 31586073]; RAB1B (BioGRID) [PMID 31586073]; RACGAP1 (BioGRID/HPRD) [PMID 14744859, 31586073]; RACK1 (BioGRID) [PMID 31586073]; RAI14 (BioGRID) [PMID 31586073]; RALY (BioGRID) [PMID 31586073].
PRC1 interacts with RALYL (BioGRID) [PMID 31586073]; RAN (BioGRID) [PMID 31586073]; RANBP2 (BioGRID) [PMID 31586073]; RANGAP1 (BioGRID) [PMID 31586073]; RARA (BioGRID) [PMID 31586073]; RBBP4 (BioGRID) [PMID 31586073]; RBBP6 (BioGRID) [PMID 31586073]; RBBP7 (BioGRID) [PMID 31586073]; RBM10 (BioGRID) [PMID 30217970]; RBM12B (BioGRID) [PMID 31586073]; RBM14 (BioGRID) [PMID 31586073]; RBM15 (BioGRID) [PMID 31586073]; RBM17 (BioGRID) [PMID 31586073, 34133714]; RBM22 (BioGRID) [PMID 34133714]; RBM25 (BioGRID) [PMID 31586073]; RBM28 (BioGRID) [PMID 31586073]; RBM8A (BioGRID) [PMID 31586073]; RBMX (BioGRID) [PMID 31586073]; RBMXL1 (BioGRID) [PMID 31586073]; RBMXL2 (BioGRID) [PMID 31586073]; RBMXL3 (BioGRID) [PMID 31586073]; RET (BioGRID) [PMID 30217970, 34133714]; RFC5 (BioGRID) [PMID 31586073]; RGPD3 (BioGRID) [PMID 31586073]; RGS12 (BioGRID) [PMID 31586073].
PRC1 interacts with RIC8A (BioGRID) [PMID 31586073]; RNF2 (BioGRID) [PMID 31586073]; RNPS1 (BioGRID) [PMID 31586073]; ROGDI (BioGRID) [PMID 31586073]; RPA1 (BioGRID) [PMID 31586073]; RPA2 (BioGRID) [PMID 30217970]; RPF2 (BioGRID) [PMID 31586073]; RPL10 (BioGRID) [PMID 31586073]; RPL10A (BioGRID) [PMID 31586073]; RPL10L (BioGRID) [PMID 31586073]; RPL11 (BioGRID) [PMID 31586073]; RPL12 (BioGRID) [PMID 31586073]; RPL13 (BioGRID) [PMID 31586073]; RPL13A (BioGRID) [PMID 31586073]; RPL14 (BioGRID) [PMID 31586073]; RPL15 (BioGRID) [PMID 31586073]; RPL17 (BioGRID) [PMID 31586073]; RPL18 (BioGRID) [PMID 31586073]; RPL18A (BioGRID) [PMID 31586073]; RPL19 (BioGRID) [PMID 31586073]; RPL21 (BioGRID) [PMID 31586073]; RPL22 (BioGRID) [PMID 31586073]; RPL23 (BioGRID) [PMID 31586073]; RPL23A (BioGRID) [PMID 31586073]; RPL24 (BioGRID) [PMID 31586073].
PRC1 interacts with RPL26 (BioGRID) [PMID 31586073]; RPL26L1 (BioGRID) [PMID 31586073]; RPL27 (BioGRID) [PMID 31586073]; RPL27A (BioGRID) [PMID 31586073]; RPL29 (BioGRID) [PMID 31586073]; RPL3 (BioGRID) [PMID 31586073]; RPL31 (BioGRID) [PMID 31586073]; RPL32 (BioGRID) [PMID 31586073]; RPL34 (BioGRID) [PMID 31586073]; RPL35 (BioGRID) [PMID 31586073]; RPL35A (BioGRID) [PMID 31586073]; RPL36 (BioGRID) [PMID 31586073]; RPL36AL (BioGRID) [PMID 31586073]; RPL37 (BioGRID) [PMID 31586073]; RPL37A (BioGRID) [PMID 31586073]; RPL38 (BioGRID) [PMID 31586073]; RPL3L (BioGRID) [PMID 31586073]; RPL4 (BioGRID) [PMID 31586073]; RPL5 (BioGRID) [PMID 31586073]; RPL6 (BioGRID) [PMID 31586073]; RPL7 (BioGRID) [PMID 31586073]; RPL7A (BioGRID) [PMID 31586073]; RPL7L1 (BioGRID) [PMID 31586073]; RPL8 (BioGRID) [PMID 31586073]; RPL9 (BioGRID) [PMID 31586073].
PRC1 interacts with RPL9P7 (BioGRID) [PMID 31586073]; RPL9P8 (BioGRID) [PMID 31586073]; RPLP0 (BioGRID) [PMID 31586073]; RPLP0P6 (BioGRID) [PMID 31586073]; RPLP1 (BioGRID) [PMID 31586073]; RPLP2 (BioGRID) [PMID 31586073]; RPN1 (BioGRID) [PMID 31586073]; RPN2 (BioGRID) [PMID 31586073]; RPS10 (BioGRID) [PMID 31586073]; RPS10P5 (BioGRID) [PMID 31586073]; RPS11 (BioGRID) [PMID 31586073]; RPS12 (BioGRID) [PMID 31586073]; RPS13 (BioGRID) [PMID 31586073]; RPS14 (BioGRID) [PMID 31586073]; RPS15 (BioGRID) [PMID 31586073]; RPS15A (BioGRID) [PMID 31586073]; RPS16 (BioGRID) [PMID 31586073]; RPS17 (BioGRID) [PMID 31586073]; RPS18 (BioGRID) [PMID 31586073]; RPS19 (BioGRID) [PMID 31586073]; RPS2 (BioGRID) [PMID 31586073]; RPS20 (BioGRID) [PMID 31586073]; RPS23 (BioGRID) [PMID 31586073]; RPS24 (BioGRID) [PMID 31586073]; RPS26 (BioGRID) [PMID 31586073].
PRC1 interacts with RPS26P11 (BioGRID) [PMID 31586073]; RPS27 (BioGRID) [PMID 31586073]; RPS27L (BioGRID) [PMID 31586073]; RPS28 (BioGRID) [PMID 31586073]; RPS29 (BioGRID) [PMID 31586073]; RPS3 (BioGRID) [PMID 31586073]; RPS3A (BioGRID) [PMID 31586073]; RPS4X (BioGRID) [PMID 31586073]; RPS4Y1 (BioGRID) [PMID 31586073]; RPS4Y2 (BioGRID) [PMID 31586073]; RPS5 (BioGRID) [PMID 31586073]; RPS6 (BioGRID) [PMID 31586073]; RPS7 (BioGRID) [PMID 31586073]; RPS8 (BioGRID) [PMID 31586073]; RPS9 (BioGRID) [PMID 31586073]; RPSA (BioGRID) [PMID 31586073]; RRP12 (BioGRID) [PMID 31586073]; RRP15 (BioGRID) [PMID 31586073]; RRP1B (BioGRID) [PMID 31586073]; RRP8 (BioGRID) [PMID 31586073]; RRP9 (BioGRID) [PMID 31586073]; RRS1 (BioGRID) [PMID 31586073]; RSF1 (BioGRID) [PMID 31586073]; RSL1D1 (BioGRID) [PMID 31586073]; RTCB (BioGRID) [PMID 31586073].
PRC1 interacts with RUBCN (BioGRID) [PMID 31586073]; RUVBL1 (BioGRID) [PMID 31586073]; RUVBL2 (BioGRID) [PMID 31586073]; RWDD3 (BioGRID) [PMID 31586073]; S100A10 (BioGRID) [PMID 31586073]; SAFB (BioGRID) [PMID 31586073]; SAFB2 (BioGRID) [PMID 31586073]; SAP18 (BioGRID) [PMID 31586073]; SART1 (BioGRID) [PMID 31586073]; SEC14L3 (BioGRID) [PMID 31586073]; SEC24C (BioGRID) [PMID 31586073]; SERBP1 (BioGRID) [PMID 31586073]; SERPINH1 (BioGRID) [PMID 31586073]; SF3A1 (BioGRID) [PMID 31586073]; SF3A2 (BioGRID) [PMID 31586073]; SF3A3 (BioGRID) [PMID 31586073]; SF3B1 (BioGRID) [PMID 31586073]; SF3B2 (BioGRID) [PMID 30217970, 31586073]; SF3B3 (BioGRID) [PMID 31586073]; SF3B4 (BioGRID) [PMID 31586073]; SFPQ (BioGRID) [PMID 31586073]; SFXN1 (BioGRID) [PMID 31586073]; SH3KBP1 (BioGRID) [PMID 19531213]; SHANK3 (IntAct/BioGRID) [PMID 30021884]; SIRT6 (BioGRID) [PMID 34244565].
PRC1 interacts with SKP1 (BioGRID) [PMID 31586073]; SLAIN1 (BioGRID) [PMID 30217970]; SLC16A8 (BioGRID) [PMID 31586073]; SLC22A2 (BioGRID) [PMID 31586073]; SLC25A11 (BioGRID) [PMID 31586073]; SLC25A12 (BioGRID) [PMID 31586073]; SLC25A13 (BioGRID) [PMID 31586073]; SLC25A19 (BioGRID) [PMID 31586073]; SLC25A6 (BioGRID) [PMID 31586073]; SLC2A12 (BioGRID) [PMID 31586073]; SLTM (BioGRID) [PMID 31586073]; SMARCA1 (BioGRID) [PMID 31586073]; SMARCA5 (BioGRID) [PMID 31586073]; SMC4 (BioGRID) [PMID 31586073]; SMU1 (BioGRID) [PMID 31586073]; SNAPC4 (BioGRID) [PMID 31586073]; SNRNP200 (BioGRID) [PMID 31586073]; SNRNP40 (BioGRID) [PMID 31586073]; SNRNP70 (BioGRID) [PMID 31586073]; SNRPA (BioGRID) [PMID 31586073]; SNRPB (BioGRID) [PMID 31586073]; SNRPB2 (BioGRID) [PMID 31586073]; SNRPC (BioGRID) [PMID 31586073]; SNRPD1 (BioGRID) [PMID 31586073]; SNRPD3 (BioGRID) [PMID 31586073].
PRC1 interacts with SNRPE (BioGRID) [PMID 31586073]; SNU13 (BioGRID) [PMID 31586073]; SNW1 (BioGRID) [PMID 31586073]; SOAT1 (BioGRID) [PMID 31586073]; SON (BioGRID) [PMID 31586073]; SPATA31H1 (BioGRID) [PMID 31586073]; SPDEF (BioGRID) [PMID 31586073]; SPECC1 (BioGRID) [PMID 31586073]; SPECC1L (BioGRID) [PMID 31586073]; SPEN (BioGRID) [PMID 31586073]; SPG11 (BioGRID) [PMID 31586073]; SPPL2C (BioGRID) [PMID 31586073]; SPRYD4 (BioGRID) [PMID 31586073]; SPTAN1 (BioGRID) [PMID 31586073]; SPTB (BioGRID) [PMID 31586073]; SPTBN1 (BioGRID) [PMID 31586073]; SPTBN2 (BioGRID) [PMID 31586073]; SPTBN4 (BioGRID) [PMID 31586073]; SQSTM1 (BioGRID) [PMID 31586073]; SRP14 (BioGRID) [PMID 31586073]; SRP9 (BioGRID) [PMID 31586073]; SRRM1 (BioGRID) [PMID 31586073]; SRRM2 (BioGRID) [PMID 31586073]; SRRT (BioGRID) [PMID 31586073]; SRSF1 (BioGRID) [PMID 31586073].
PRC1 interacts with SRSF10 (BioGRID) [PMID 31586073]; SRSF2 (BioGRID) [PMID 31586073]; SRSF3 (BioGRID) [PMID 31586073]; SRSF5 (BioGRID) [PMID 31586073]; SRSF6 (BioGRID) [PMID 31586073]; SRSF7 (BioGRID) [PMID 31586073]; SRSF8 (BioGRID) [PMID 31586073]; SRSF9 (BioGRID) [PMID 31586073]; SSR3 (BioGRID) [PMID 31586073]; SSR4 (BioGRID) [PMID 31586073]; SSRP1 (BioGRID) [PMID 31586073]; STAG3 (BioGRID) [PMID 31586073]; STAU1 (BioGRID) [PMID 36232890]; STOML2 (BioGRID) [PMID 31586073]; STON2 (BioGRID) [PMID 31586073]; STRBP (BioGRID) [PMID 31586073]; SUMO2 (BioGRID) [PMID 32786267]; SUN1 (BioGRID) [PMID 31586073]; SUPT16H (BioGRID) [PMID 31586073]; SYNCRIP (BioGRID) [PMID 31586073]; SYNE1 (BioGRID) [PMID 31586073]; SYNE2 (BioGRID) [PMID 31586073]; TACC2 (BioGRID) [PMID 22939629]; TAF15 (BioGRID) [PMID 31586073]; TARDBP (BioGRID) [PMID 31586073].
PRC1 interacts with TBL3 (BioGRID) [PMID 31586073]; TBRG1 (BioGRID) [PMID 31586073]; TCERG1 (BioGRID) [PMID 31586073]; TECR (BioGRID) [PMID 31586073]; TFAM (BioGRID) [PMID 31586073]; TFIP11 (BioGRID) [PMID 34133714]; THOC1 (BioGRID) [PMID 34133714]; THOC5 (BioGRID) [PMID 31586073]; THRAP3 (BioGRID) [PMID 31586073]; THRSP (BioGRID) [PMID 33961781]; TIPARP (BioGRID) [PMID 35439318]; TJP1 (BioGRID) [PMID 31586073]; TM7SF2 (BioGRID) [PMID 31586073]; TMED2 (BioGRID) [PMID 31586073]; TMED5 (BioGRID) [PMID 31586073]; TMEM11 (BioGRID) [PMID 31586073]; TMOD2 (BioGRID) [PMID 31586073]; TMOD3 (BioGRID) [PMID 31586073]; TMPO (BioGRID) [PMID 31586073]; TOMM20 (BioGRID) [PMID 31586073]; TOMM22 (BioGRID) [PMID 31586073]; TOMM40 (BioGRID) [PMID 31586073]; TOMM7 (BioGRID) [PMID 31586073]; TOP1 (BioGRID) [PMID 31586073]; TOP1MT (BioGRID) [PMID 31586073].
PRC1 interacts with TOP2A (BioGRID) [PMID 31586073]; TOP2B (BioGRID) [PMID 31586073]; TPR (BioGRID) [PMID 31586073]; TPX2 (BioGRID) [PMID 31586073]; TRA2A (BioGRID) [PMID 31586073]; TRA2B (BioGRID) [PMID 31586073]; TRAP1 (BioGRID) [PMID 31586073]; TRIM25 (BioGRID) [PMID 29117863]; TRIM28 (BioGRID) [PMID 31586073]; TRIM36 (BioGRID) [PMID 34079125]; TRIM37 (IntAct/BioGRID/HPRD) [PMID 10688190, 16189514, 19447967]; TRIM4 (BioGRID) [PMID 31586073]; TRIM67 (BioGRID) [PMID 36215168]; TRIP13 (BioGRID) [PMID 31586073]; TRPV5 (BioGRID) [PMID 31586073]; TRRAP (BioGRID) [PMID 31586073]; TSC1 (BioGRID) [PMID 31586073]; TUBB4B (BioGRID) [PMID 35271311]; TUFM (BioGRID) [PMID 31586073]; TWNK (BioGRID) [PMID 31586073]; TXNL4A (BioGRID) [PMID 31586073]; U2AF1 (BioGRID) [PMID 31586073]; U2AF2 (BioGRID) [PMID 31586073]; UBE4B (BioGRID) [PMID 31586073]; UCHL1 (BioGRID) [PMID 31586073].
PRC1 interacts with UHRF1 (BioGRID) [PMID 31586073]; UNC13A (BioGRID) [PMID 31586073]; UNC45A (BioGRID) [PMID 35831314]; UPF1 (BioGRID) [PMID 35831314]; UQCR10 (BioGRID) [PMID 31586073]; UQCRC2 (BioGRID) [PMID 31586073]; URB1 (BioGRID) [PMID 31586073]; URB2 (BioGRID) [PMID 31586073]; USF3 (BioGRID) [PMID 31586073]; USHBP1 (IntAct/BioGRID/HPRD) [PMID 10688190, 16189514, 19447967]; USP39 (BioGRID) [PMID 31586073]; USP5 (BioGRID) [PMID 31586073]; UTP14C (BioGRID) [PMID 31586073]; UTP15 (BioGRID) [PMID 31586073]; UTP18 (BioGRID) [PMID 31586073]; UTP20 (BioGRID) [PMID 31586073]; UTP3 (BioGRID) [PMID 31586073]; UTP4 (BioGRID) [PMID 31586073]; UTP6 (BioGRID) [PMID 31586073]; VCL (BioGRID) [PMID 31586073]; VCP (BioGRID) [PMID 31586073]; VDAC1 (BioGRID) [PMID 31586073]; VDAC2 (BioGRID) [PMID 31586073]; VDAC3 (BioGRID) [PMID 31586073]; VIM (BioGRID) [PMID 31586073].
PRC1 interacts with VIRMA (BioGRID) [PMID 29507755, 31586073]; VPS41 (BioGRID) [PMID 31586073]; WDR1 (BioGRID) [PMID 31586073]; WDR12 (BioGRID) [PMID 31586073]; WDR3 (BioGRID) [PMID 31586073]; WDR36 (BioGRID) [PMID 31586073]; WDR43 (BioGRID) [PMID 31586073]; WDR46 (BioGRID) [PMID 31586073]; WDR5 (BioGRID) [PMID 25666610]; WDR75 (BioGRID) [PMID 31586073]; WWP2 (BioGRID) [PMID 31048545]; XPNPEP3 (BioGRID) [PMID 31586073]; XPO5 (BioGRID) [PMID 31586073]; XRCC5 (BioGRID) [PMID 31586073]; XRCC6 (BioGRID) [PMID 31586073]; YBX1 (BioGRID) [PMID 31586073]; YBX2 (BioGRID) [PMID 31586073]; YBX3 (BioGRID) [PMID 31586073]; YTHDC1 (BioGRID) [PMID 31586073]; YWHAE (BioGRID) [PMID 30217970]; YWHAG (BioGRID) [PMID 31586073]; YY1 (BioGRID) [PMID 31586073]; ZC3H18 (BioGRID) [PMID 29298432, 31586073]; ZC3HAV1 (BioGRID) [PMID 31586073]; ZFR (BioGRID) [PMID 31586073].
PRC1 interacts with ZNF326 (BioGRID) [PMID 31586073]; ZNF362 (BioGRID) [PMID 31586073]; ZNF408 (BioGRID) [PMID 31586073]; ZNF638 (BioGRID) [PMID 31586073]; ZNF750 (BioGRID) [PMID 25228645]; ZRANB1 (BioGRID) [PMID 35944360]; ZZEF1 (BioGRID) [PMID 31586073].